Disease: thrombophilia due to activated protein C resistance
Species: Danio rerio
Database: Alliance of Genome Resources disease annotations
Description: A thrombophilia characterized by resistance of F5 to cleavage and inactivation and increased tendency for thrombosis that has material basis in heterozygous mutation in F5 on chromosome 1q24.2.
Identifier: DOID:0111902
Synonyms: activated protein C resistance; APC resistance; Apc Resistance, Leiden Type; Factor V Leiden Thrombophilia; Hereditary Resistance To Activated Protein C; PCCF DEFICIENCY
Parent terms: is a autosomal dominant disease; is a thrombophilia; is a Inherited Blood Coagulation Disease; is a Coagulation Protein Disorders
Evidence codes: IEA electronic annotation

Associated genes (2):
- f5 (coagulation factor V): implicated via orthology, IEA based on F5 (Hsa)
- proca (protein C (inactivator of coagulation factors Va and VIIIa), a): implicated via orthology, IEA based on PROC (Hsa)
